GO term: dendrite terminus
Species: Drosophila melanogaster
Database: Gene Ontology annotations
Description: A structure at the distal end of a dendrite adapted to carry out a specific function, e.g. dendriole.
Identifier: GO:0044292
Synonyms: dendrite terminal; terminal specialization of a dendrite
Parent terms: is a cellular anatomical structure; part of dendrite
Aspect: cellular component
Evidence codes: IBA biological aspect of ancestor; IDA direct assay

Genes annotated directly (3):
- orb2 (orb2): located in, IDA PMID:21900268
- Ir84a (Ionotropic receptor 84a): located in, IDA PMID:21964331
- VGAT (Vesicular GABA Transporter): is active in, IBA
